# hypothalamus development

Organism: Homo sapiens
Source: miEAA, miRPathDB GO Biological process mature

microRNAs (1):
hsa-miR-148a-3p
